# IKZF1 (IKAROS family zinc finger 1)

Organism: Homo sapiens
Source: ChEA3 tissue library, circulatory
Content: genes co-expressed with the factor in samples of this tissue

Co-expressed genes (300):
FYB1, IPCEF1, LEF1, PARVG, DENND2D, TRAJ31, TXK, CD3E, TCF7, TRAJ3, TRAJ6, ATP5MC2P3, C11orf65, GVINP1, BTLA, TRAJ10, TRAJ29, TRAJ42, SELL, SCML4, TRAJ27, TRAJ37, TRAJ21, TRAJ36, SORL1,
TRAJ23, TRAJ11, TRAJ41, TRAJ9, ZNF831, TRAJ16, DAPP1, RBBP8P1, ATM, IKZF2, CTD-2193P3.1, CAMK4, TMC8, CSF3R, TRAJ17, TBC1D10C, RP11-995C19.2, APOBR, TRAJ48, ITK, FCRL1, SMCHD1, RASGRP2, FNDC9, TRAJ38,
RP11-317B3.2, TRAJ40, IL16, RP11-564A8.8, IKZF3, SNX20, PNISR, CCNG1P1, RDM1, TRAV17, IRAG2, RP13-93L13.1, TLDC2, RNF138P1, TRAJ7, NLRP6, FKBP5, STK4, CD84, TRAJ33, PDSS1P1, TRABD2A, GOLGA5P1, TRAJ44, VNN2,
PZP, NCKAP1L, NKTR, TRAV27, ARG1, SLA, JAK3, LY9, BTNL9, TRBJ1-5, RP11-241M13.2, IL10RA, RP11-182I10.1, TRAJ8, SLC11A1, CD28, GPR18, RP11-271K11.5, TRBJ1-4, N4BP2L1, MGAM2, CCDC88B, ADAM28, FMN1, DOCK8,
KANSL1, FGD2, TRAJ25, TRAJ30, TRBJ1-6, SYK, IGHVIII-2-1, NPL, CD226, HNRNPA1P76, TRAJ20, TRAJ55, HSPE1P11, MS4A4E, BCL2, STAB2, ETS1, LRRC37A3, BIN2, TIMD4, ACAP1, RP11-558F24.2, CCL21, TRAJ46, PTPRC,
TRAJ13, FCGR3B, LRRC37A2, TRBJ1-3, ARL17B, TRAJ2, TRBV23-1, OXNAD1, TRAJ43, KDM7A, SIGLEC10, USP15, PARP8, PZP2P, RP11-798G7.4, CTHRC1P1, TRAJ51, GPR160, RP4-673D20.5, KBTBD11, KCTD9P1, TRAJ28, IL7R, SHOC1, GPR34,
WAS, HELB, FAM185BP, FCMR, ZBTB25, TRAV12-1, CD163, SPIC, TRAF3IP3, RP11-705C15.2, TRAJ52, TRAJ19, GPA33, SIGLEC1, FDCSP, C11orf21, FCGR3A, STK17B, MYO1F, N4BP2L2, SCN4A, GLT1D1, CR1, SLAMF6, LYST,
SIDT1, TRBV19, C5orf58, CLEC4E, LCP1, MROH9, NLRC3, RP11-497H16.7, CXCL13, TXNIP, OR10G2, GLUL, PRKCB, PDE3B, RGS18, RBL2, ZFAND5, SLC37A2, RP5-1049G16.4, CXCR2P1, DMTF1, MAK, RBM39, SIRPG, RP5-1092L12.2,
FOXO3, GPR174, ZNF90P1, SELENOP, RP11-182I10.2, RP11-327P2.7, DLEU1, PARP11, RP11-848G14.5, PLXNC1, DPEP2, PHC3, MYO3A, TRAJ24, RPL21P123, ATOSA, FHIT, CNR1, CTB-133G6.1, MPV17L, RSRP1, IQGAP2, NIPBL, CD200R1, CCNL2P1,
RP11-231N9.1, AC010086.1, CEP85L, C1orf162, NPIPB5, MARCHF1, SLED1, MAF, AP000769.1, GPRIN3, TRBV12-1, LRRC37B, ROCK1, DEFA1B, ZPBP2, RESF1, B3GALNT1P1, TC2N, AQP7, RP11-437B10.1, LRRC37BP1, NAIP, RP1-151B14.9, CLK1, RCAN3,
RAPGEF6, TRAJ39, SNRPGP18, ALG13, HNRNPA3P15, RNASE6, NOTCH2NLA, GPR82, RP11-236F9.2, RP3-509L4.3, ZNF107, RP11-22B10.3, SPN, FLT3, LRRN2, SATB1, EMB, RP11-386I23.1, NIBAN3, GRK3, P2RY13, CRLF3, TRAJ1, IGFL2, NPIPB9,
TUT4, KLKP1, NPIPB4, TMPRSS4, CYTIP, VMP1, RNF113B, CYB5R4, ACSM2B, SLC68A2P, YES1P1, ZNF292, SLC5A12, CNOT6L, RPL18P10, AC124914.3, TRAJ18, IRAK3, RASGRP1, MPO, KYNU, RP11-1023L17.1, RP11-737O24.3, GLCCI1, MED28
